# decreased frequency of meiotic crossover associated with gene conversion

Organism: Schizosaccharomyces pombe
Source: PomBase single-locus phenotype annotations

A cellular process phenotype in which the frequency of crossover associated with a gene conversion event during meiotic recombination is decreased.

Genes whose perturbation gives this phenotype (6):
- rad55 (DNA recombination mediator, RecA family ATPase Rad55/Rhp55): rad55delta (deletion, reporter gene assay) PMID:25414342
- sws1 (SWIM domain-containing Srs2-interacting protein 1): sws1delta (deletion, reporter gene assay) PMID:25414342
- mus81 (Holliday junction resolvase subunit Mus81): mus81delta (deletion, reporter gene assay) PMID:25414342
- rdl1 (RAD51D-like protein 1): rdl1delta (deletion, reporter gene assay) PMID:25414342
- rlp1 (RecA family ATPase Rlp1): rlp1delta (deletion, reporter gene assay) PMID:25414342
- sfr1 (DNA recombination mediator Sfr1): sfr1delta (deletion, reporter gene assay) PMID:25414342

Identifier: FYPO:0005660
Synonyms: decreased levels of meiotic crossover associated with a gene conversion event; reduced frequency of meiotic crossover associated with gene conversion
Parent terms: is a abnormal frequency of meiotic crossover associated with gene conversion
